Organism: Rattus norvegicus
Source: Rat Genome Database disease ontology annotations
Evidence codes: IDA direct assay; IEP expression pattern; IMP mutant phenotype; ISO sequence orthology; ISS sequence or structural similarity

Genes annotated directly (9):
- Drd2 (dopamine receptor D2): treatment, IDA PMID:25217874
- F3 (coagulation factor III, tissue factor): severity, ISO PMID:12695751
- Fshr (follicle stimulating hormone receptor): ISO from CTD; ISO from OMIM; ISO from ClinVar PMID:12930927; 1 more
- Il6 (interleukin 6): ISO PMID:9322101
- Kdr (kinase insert domain receptor): treatment, IEP PMID:25151950
- Nr1h3 (nuclear receptor subfamily 1, group H, member 3): ISS from MouseDO
- Serpinf1 (serpin family F member 1): treatment, ISO PMID:23295464
- Tfpi (tissue factor pathway inhibitor): severity, ISO PMID:12695751
- Vegfa (vascular endothelial growth factor A): treatment, IMP PMID:25151950

Disease: ovarian hyperstimulation syndrome
An ovarian disease that is characterized by cystic enlargement of the ovaries and a fluid shift from the intravascular to the third space and has symptom abdominal pain, has symptom nausea and has symptom vomiting. This disease is an iatrogenic complication of assisted reproduction technology.
Identifier: DOID:5425
Synonyms: OHSS; ovarian hyperstimulation syndrome, familial gestational spontaneous; ovarian hyperstimulation syndromes; ovarian response to FSH stimulation; secondary Meig's syndrome
Parent terms: is a ovarian disease; is a syndrome
